Organism: Rattus norvegicus
Source: Rat Genome Database Pathway Ontology annotations
Evidence codes: IEA electronic annotation; ISO sequence orthology

Genes annotated directly: IEA from KEGG; ISO from SMPDB (6):
Coasy, Enpp1, Pank1, Ppcdc, Ppcs, Vnn1

Genes annotated directly: IEA from KEGG (10):
Aasdhppt Upb1 Bcat2 Enpp3 Bcat1 Dpys Pank4 Pank2 Dpyd Pank3

Pathway: pantothenic acid metabolic pathway
Those metabolic reactions involved in the synthesis, utilization and/or degradation of pantothenic acid or panthothenate, also known as vitamin B5 - a water-soluble vitamin. Vitamin B5 is the precursor to coenzyme A (CoA) which in turn, plays an essential role in fatty acids and pyruvate metabolism.
Identifier: PW:0000167
Parent terms: is a metabolic pathway of cofactors, vitamins, nutrients
